Organism: Mus musculus
Source: Gene Ontology annotations
Aspect: biological process
Evidence codes: IBA biological aspect of ancestor; IDA direct assay; IEA electronic annotation; IMP mutant phenotype; ISO sequence orthology; ISS sequence or structural similarity

Genes annotated directly (14):
- Gfpt1 (glutamine fructose-6-phosphate transaminase 1): involved in, IBA; ISO; IEA
- Gck (glucokinase): involved in, ISS; ISO
- Taldo1 (transaldolase 1): involved in, ISO; IEA
- Hk1 (hexokinase 1): involved in, ISS; ISO
- Pfkm (phosphofructokinase, muscle): involved in, IEA; IBA; ISO
- Fbp1 (fructose bisphosphatase 1): involved in, ISS; ISO; IEA
- Hk2 (hexokinase 2): involved in, ISS; ISO; IEA
- Pfkp (phosphofructokinase, platelet): involved in, IEA; IBA; ISO
- Hk3 (hexokinase 3): involved in, ISS; ISO
- Gfpt2 (glutamine fructose-6-phosphate transaminase 2): involved in, IBA; IEA; ISO
- Pfkl (phosphofructokinase, liver, B-type): acts upstream of or within, IDA PMID:8172601; IDA PMID:9287040 | involved in, IEA; IBA; ISO
- Gpi1 (glucose-6-phosphate isomerase 1): involved in, IDA PMID:6767907
- Nfe2l1 (nuclear factor, erythroid derived 2,-like 1): acts upstream of or within, IMP PMID:25041126
- Gnpda1 (glucosamine-6-phosphate deaminase 1): acts upstream of or within, ISO PMID:12965206

Further genes annotated to more specific terms (1):
- Mpi (mannose phosphate isomerase)

GO term: fructose 6-phosphate metabolic process
The chemical reactions and pathways involving fructose 6-phosphate, also known as F6P. The D-enantiomer is an important intermediate in glycolysis, gluconeogenesis, and fructose metabolism.
Identifier: GO:0006002
Synonyms: fructose 6-phosphate metabolism
Parent terms: is a organophosphate metabolic process; is a carbohydrate derivative metabolic process
Child terms with annotated genes: mannose to fructose-6-phosphate catabolic process (1)
